BL2287 (ZC3H13)
Homo sapiens, Harmonizome dataset NURSA Protein Complexes

Set type: protein complex
Association: protein-protein complex associations by identification of protein in complex recovered using IP-MS
Measurement: protein complex by immuno-precipitation followed by mass spectrometry

Genes (174):
HNRNPM, HSPA8, RFC2, TRA2B, MED9, ZC3H13, RAB1B, OGDH, MED25, THOC6, U2AF2, SEPTIN2, POLR2A, POLDIP3, RPS3A, HSPA5, SEPTIN6, MED27, OGDHL, ILF2, MTSS2, TUBB, UBQLN1, RACGAP1, MATR3,
DLAT, TUBA3E, RBM15, SRSF3, CSTA, DDX17, MED6, RPS3, SRSF7, AIMP2, PRB2, EDC4, RFC3, RPS8, RPL29, RPS15, ACTC1, COPZ1, DBT, RPL19, RPL12, PABPC1, RPL3, MED20, TCF12,
PHF8, DDX21, RPS2, CSNK1D, CCNC, RBM39, BEND3, TUBB3, RPL24, SEPTIN9, PRPF40A, DDX50, S100A9, ILF3, RPL8, EXOSC6, PDHA1, TNNI3, MED19, ACTL6A, MED1, DDX52, CDK19, VIRMA, MED24,
PCBP2, MED4, HSP90AA1, TUBA1B, RIF1, SRPK2, ARID5B, SRSF1, GATAD2A, MED30, MED14, WTAP, ARID2, NUMA1, RPL7, MTA2, CDK9, RPS27A, H1-3, MAGED2, MED26, YBX1, FIP1L1, RPL23A, CPSF6,
ENO4, DLD, MED13, EIF4A2, RPS6, PDHB, HSPA1B, NHP2, CBLL1, DDX5, U2AF1, H1-1, NAT10, MED16, PUF60, HSPA9, SEPTIN7, RPS4X, MED15, SRP14, RPLP0, LUC7L3, MED23, SNRPA1, RPS4Y1,
TARDBP, BCKDHA, HNRNPA1, TAF5L, MED17, POLR2B, RBMXL1, RPL11, EXOSC4, MDC1, TOP2B, MED29, NPM1, TRIM28, DDB1, HRNR, MED21, HSP90AB1, VIM, CCNK, SMARCC2, DCD, SEPTIN10, TOP2A, RPL7A,
ACTB, HNRNPU, ALYREF, FUBP1, HNRNPA2B1, HSPA6, DIDO1, UBR5, EPRS1, RPS7, DLST, MED12, HSPB1, MED13L, MED8, MED28, PDHX, WDR36, TRIM36, RPL21, DSG1, RFC4, LYZ, TAF10
